microRNA set: RP5-1120P11.1
Species: Homo sapiens
Database: miEAA, NPInter mature

microRNAs (1):
hsa-miR-106a-3p
